Organism: Homo sapiens
Source: DisGeNET, all sources
Class: Neoplastic Process

Score 0.1 to 0.3 (3):
ATM, HMGA1, EPM2A

Score below 0.1, mostly text-mined (27):
- BCL2 (BCL2 apoptosis regulator)
- FGFR1 (fibroblast growth factor receptor 1)
- FLT3 (fms related receptor tyrosine kinase 3)
- PDGFRA (platelet derived growth factor receptor alpha)
- ABL1 (ABL proto-oncogene 1, non-receptor tyrosine kinase)
- BRCA1 (BRCA1 DNA repair associated)
- TNFRSF8 (TNF receptor superfamily member 8)
- FOS (Fos proto-oncogene, AP-1 transcription factor subunit)
- FOSB (FosB proto-oncogene, AP-1 transcription factor subunit)
- IL3 (interleukin 3)
- JAK2 (Janus kinase 2)
- JUN (Jun proto-oncogene, AP-1 transcription factor subunit)
- JUNB (JunB proto-oncogene, AP-1 transcription factor subunit)
- JUND (JunD proto-oncogene, AP-1 transcription factor subunit)
- MTHFR (methylenetetrahydrofolate reductase)
- NOTCH1 (notch receptor 1)
- SOX11 (SRY-box transcription factor 11)
- STAT5A (signal transducer and activator of transcription 5A)
- STAT5B (signal transducer and activator of transcription 5B)
- TCP1 (t-complex 1)
- TGFB1 (transforming growth factor beta 1)
- TNF (tumor necrosis factor)
- TYK2 (tyrosine kinase 2)
- XRCC5 (X-ray repair cross complementing 5)
- TRIP11 (thyroid hormone receptor interactor 11)
- CDCA7 (cell division cycle associated 7)
- MIR18A (microRNA 18a)

Disease: Lymphoid neoplasm
UMLS: C0598798
